Organism: Candida albicans SC5314
Source: Gene Ontology annotations
Aspect: biological process
Evidence codes: IBA biological aspect of ancestor; IEA electronic annotation; ISS sequence or structural similarity

Genes annotated directly (2):
- HYS2 (DNA-directed DNA polymerase delta subunit): acts upstream of or within, IEA | involved in, IBA
- DPB2 (DNA polymerase epsilon noncatalytic subunit): acts upstream of or within, ISS PMID:10953084

Genes annotated directly: acts upstream of or within, IEA (7):
- POL3 (DNA-directed DNA polymerase delta)
- RFC3 (replication factor C subunit 3)
- RFC1 (replication factor C subunit 1)
- RFC2 (replication factor C subunit 2)
- RFC4 (replication factor C subunit 4)
- RFC5 (replication factor C subunit 5)
- POL30 (proliferating cell nuclear antigen)

Genes annotated directly: involved in, IBA (4):
POL32, CDC47, MCM3, CDC54

Further genes annotated to more specific terms (8):
PSF1, CAALFM_C300830CA, DNA2, DPB4, POL1, CAALFM_C106630WA, POL2, PIF1

GO term: DNA strand elongation involved in DNA replication
The process in which an existing DNA strand is extended by activities including the addition of nucleotides to the 3' end of the strand, complementary to an existing template, as part of DNA replication.
Identifier: GO:0006271
Synonyms: DNA replication elongation
Parent terms: is a DNA strand elongation; part of DNA-templated DNA replication
Child terms with annotated genes: leading strand elongation (4); lagging strand elongation (6); DNA strand elongation involved in cell cycle DNA replication (5)
